Gene set: TRIB2
Species: Homo sapiens
Database: Harmonizome dataset Pathway Commons Protein-Protein Interactions
Description: tribbles pseudokinase 2. This gene encodes one of three members of the Tribbles family. The Tribbles members share a Trb domain, which is homologous to protein serine-threonine kinases, but lacks the active site lysine and probably lacks a catalytic function. The Tribbles proteins interact and modulate the activity of signal transduction pathways in a number of physiological and pathological processes. This Tribbles member induces apoptosis of cells mainly of the hematopoietic origin. It has been identified as a protein up-regulated by inflammatory stimuli in myeloid (THP-1) cells, and also as an oncogene that inactivates the transcription factor C/EBPalpha (CCAAT/enhancer-binding protein alpha) and causes acute myelogenous leukemia. Alternatively spliced transcript variants have been found for this gene. [provided by RefSeq, Mar 2009] (NCBI Entrez Gene Database, 28951)
Link: http://www.ncbi.nlm.nih.gov/gene/28951
Set type: interacting protein
Association: protein-protein associations from low-throughput or high-throughput protein-protein interaction data
Measurement: association by data aggregation

Genes (9):
RPS6KB1, SLAMF7, SMURF1, UBQLN4, UBC, BTRC, PRMT6, LRRK2, APP
